negative regulation of macrophage apoptotic process
Homo sapiens, Gene Ontology annotations

Any process that stops, prevents, or reduces the frequency, rate or extent of macrophage apoptotic process.

Identifier: GO:2000110
Parent terms: is a negative regulation of myeloid cell apoptotic process; is a negative regulation of leukocyte apoptotic process; is a regulation of macrophage apoptotic process
Regulates: negatively regulates macrophage apoptotic process
Aspect: biological process
Evidence codes: IDA direct assay; IEA electronic annotation; IMP mutant phenotype; ISS sequence or structural similarity; TAS traceable author statement

Genes annotated directly (7):
- CCL5 (C-C motif chemokine ligand 5): involved in, IEA
- CCR5 (C-C motif chemokine receptor 5): involved in, IEA
- GHSR (growth hormone secretagogue receptor): involved in, IEA
- IRF7 (interferon regulatory factor 7): involved in, TAS PMID:21490621
- MIRLET7B (microRNA let-7b): involved in, IDA (occurs in macrophage; part of antibacterial innate immune response) PMID:29471394
- NOD2 (nucleotide binding oligomerization domain containing 2): involved in, ISS
- SELENOS (selenoprotein S): involved in, IMP PMID:17210132
